Organism: Caenorhabditis elegans
Source: Gene Ontology annotations
Aspect: molecular function
Evidence codes: EXP inferred from experiment; IBA biological aspect of ancestor; IEA electronic annotation

Genes annotated directly (1):
- ndx-9 (NAD(+) diphosphatase;NAD-capped RNA hydrolase ndx-9): enables, EXP PMID:10873676; IBA; IEA

GO term: NADH pyrophosphatase activity
Catalysis of the reaction: NADH + H2O = AMP + NMNH + 2 H+.
Identifier: GO:0035529
Synonyms: NADH diphosphatase activity; NADH pyrophosphohydrolase activity
Parent terms: is a dinucleotide phosphatase activity
